Organism: Homo sapiens
Source: GeneSigDB
Tissue: Viral
Study organism: Human
Platform: Custom cDNA Array
Source paper: PMID 11573962, Table11

Genes (23):
- ACTB (actin beta)
- ATF2 (activating transcription factor 2)
- BAX (BCL2 associated X, apoptosis regulator)
- CD5 (CD5 molecule)
- CDKN1A (cyclin dependent kinase inhibitor 1A)
- CDKN1C (cyclin dependent kinase inhibitor 1C)
- CDKN2D (cyclin dependent kinase inhibitor 2D)
- CYP19A1 (cytochrome P450 family 19 subfamily A member 1)
- EGR1 (early growth response 1)
- EI24 (EI24 autophagy associated transmembrane protein)
- FASLG (Fas ligand)
- FOS (Fos proto-oncogene, AP-1 transcription factor subunit)
- GADD45A (growth arrest and DNA damage inducible alpha)
- GAPDH (glyceraldehyde-3-phosphate dehydrogenase)
- HSF1 (heat shock transcription factor 1)
- HSP90AA1 (heat shock protein 90 alpha family class A member 1)
- HSPB1 (heat shock protein family B (small) member 1)
- IL2 (interleukin 2)
- LITAF (lipopolysaccharide induced TNF factor)
- MDM2 (MDM2 proto-oncogene)
- NFKB1 (nuclear factor kappa B subunit 1)
- NFKBIA (NFKB inhibitor alpha)
- TP53 (tumor protein p53)

Signature: Viral_Sun01_27genes_SignalTransduction-Related
TABLE 1. Expression Profile of Signal Transduction-Related Genes in BC-2 Cells and Its Effect by MAP30 VLE  very low expression; LE  low expression; ME  moderate expression; HE  high expression
